# Opacification of the corneal epithelium

Organism: Homo sapiens
Source: Human Phenotype Ontology gene annotations

Lack of transparency of the corneal epithelium.

Genes with this phenotype in their diseases (1):
- ALDH3A2 (aldehyde dehydrogenase 3 family member A2): Sjogren-Larsson syndrome (OMIM:270200)

Further genes annotated to more specific terms (3):
COL17A1 TACSTD2 TGFBI

Identifier: HP:0007727
Synonyms: Superficial corneal opacities
Parent terms: is a Corneal opacity
Child terms with annotated genes: Subepithelial corneal opacities (3)
